Organism: Drosophila melanogaster
Source: FlyEnrichr library GO Biological Process 2018
Set type: genes annotated to a Gene Ontology biological process

Genes (54):
Buffy, Hsp60B, Decay, chrb, Dronc, sws, CG10209, cathD, snama, Fadd, qkr58E-3, pnut, wgn, egr, crq, tub, pll, CG13516, skl, Strica, wrapper, Debcl, Dcp-1, CG12384, IFT57,
lok, Hsp60C, abd-A, mbl, scyl, Acn, rpr, hppy, Hsp60D, Cdk5, Dredd, Drp1, mats, Drice, Psn, CG30428, Tao, Tak1, mod(mdg4), Damm, CG32202, Fis1, Dark, p53, Orct,
Hsp60A, hid, Diap1, grim

Set: apoptotic process (GO:0006915)
